# anterior/posterior axis specification (GO:0009948)

Organism: Caenorhabditis elegans
Source: WormEnrichr library Coexpression Predicted GO Biological Process 2018
Set type: genes predicted for the term from their co-expression with genes already linked to it

Genes (178):
abi-1 aka-1 ani-1 apc-17 apr-1 ari-1.4 arid-1 atx-3 C01F1.6 C17G10.1 cdc-25.1 cdc-48.1 cdk-2 ced-3 cept-2 cgh-1 chin-1 clk-2 cpb-3 cpg-1 crml-1 cye-1 cyk-4 cyp-31A2 czw-1
daf-18 dagl-2 dna-2 drp-1 drsh-1 ect-2 efa-6 efl-1 eif-2A elli-1 emb-5 ergo-1 F25G6.9 F26F2.7 F52B5.2 fcho-1 gex-3 gfat-2 gla-3 gld-1 gld-3 gld-4 glp-1 gon-14 gon-4
gpd-1 gpd-4 hat-1 hcp-1 hcp-4 him-1 him-17 hira-1 hmp-2 hop-1 hrde-1 hsr-9 icp-1 ifet-1 ima-1 ima-2 imb-2 ints-2 isw-1 K12D12.5 kin-4 klp-19 lat-1 lem-3 let-711
let-99 lex-1 lin-36 marc-3 mcd-1 mcm-10 mcm-4 mcm-7 meg-1 meg-2 meg-3 meg-4 mel-28 mes-1 mes-4 mex-1 mex-5 mex-6 mre-11 mrp-4 mrp-7 msh-6 mut-7 nasp-2 nmy-2
nos-1 npp-10 npp-14 npp-15 npp-21 npp-3 npp-6 npp-7 npp-8 npp-9 ntl-2.2 oma-2 orc-1 par-3 par-4 patr-1 pgap-1 pig-1 plk-1 pold-1 pole-1 pos-1 ptr-2 puf-3 puf-5
puf-6 puf-8 pup-2 rcor-1 rga-3 rict-1 rme-2 rnp-8 rnr-1 rpn-2 samp-1 scc-1 scc-2 sel-5 sep-1 sin-3 sinh-1 smc-4 snpc-1.2 spn-4 spt-16 sqv-5 srgp-1 sun-1 sup-17
sur-2 T16G12.6 tbc-2 tbc-20 tbcd-1 tim-1 tlk-1 top-2 uba-1 uba-2 ubq-1 ubr-5 ufd-3 ulp-2 unc-40 unc-71 usip-1 usp28 wee-1.3 wve-1 xpf-1 Y57A10A.31 zen-4 zif-1 zwl-1
zyg-11 zyg-12 zyg-9
